GO term: thyroid hormone generation
Species: Canis lupus familiaris
Database: Gene Ontology annotations
Description: The formation of either of the compounds secreted by the thyroid gland, mainly thyroxine and triiodothyronine. This is achieved by the iodination and joining of tyrosine molecules to form the precursor thyroglobin, proteolysis of this precursor gives rise to the thyroid hormones.
Identifier: GO:0006590
Parent terms: is a thyroid hormone metabolic process
Aspect: biological process
Evidence codes: IBA biological aspect of ancestor; IEA electronic annotation; ISS sequence or structural similarity

Genes annotated directly (4):
- TG (thyroglobulin): involved in, IBA; IEA
- CTSK (cathepsin K): involved in, ISS; IEA
- CPQ (carboxypeptidase Q): involved in, IBA; IEA
- TPO (thyroid peroxidase): involved in, IEA; IBA

Genes annotated directly: involved in, IEA (5):
CGA, DUOX1, DUOX2, SLC26A7, SLC5A5
